# Aortic aneurysm without mention of rupture NOS

Organism: Homo sapiens
Source: DisGeNET, all sources
Class: Disease or Syndrome

Score 0.1 to 0.3 (1):
AGT

Score below 0.1, mostly text-mined (99):
APOE MMP9 FBN1 ALOX5 ACE ELN ACTB TLR4 ANGPT2 F10 MMP2 REN THBS1 MSC ACTA2 AGTR1 AKT1 AR BMP2 VPS51 CDKN2A CDKN2B LTB4R COMP CRP
CTNNB1 CTSS DECR1 HBEGF EGF EGR1 FN1 HP HSPD1 TNC IL1RN IL6 IL6R IL10 KLK1 LEP LOX SMAD2 SMAD3 MAS1 FOXO4 MMP3 MMP17 MPO NFKB1
NOTCH1 TNFRSF11B SERPINE1 PCYT1A PECAM1 PPARG CTSA S100A9 S100A12 CCL2 SKI SPP1 STAT3 TAGLN TRBV20OR9-2 TGFB1 TGFB2 TSC2 UCP2 TRPV1 XBP1 KLF4 ATG5 ADAMTS7 PTENP1
SMUG1 KLF15 UHRF1 NOX4 SOST SLC25A37 PDGFD SPATC1L IS1 BTBD8 MIR143 MIR145 MIR195 MIR21 MIR29B1 MIR29B2 RNASE13 CDKN2B-AS1 HIF1A-AS1 PTENP1-AS TP53COR1 RNU6-2 MIR222HG CERNA3

UMLS: C0340629
